# positive regulation of endocytosis (GO:0045807)

Organism: Saccharomyces cerevisiae
Source: YeastEnrichr library GO Biological Process 2018
Set type: genes annotated to a Gene Ontology biological process

Genes (10):
ALY1, ALY2, CLC1, FKS1, RHO1, ROM2, RSP5, SLA2, SLG1, TOR2
